Organism: Homo sapiens
Source: miEAA, NPInter precursor

microRNAs (1):
hsa-mir-210

microRNA set: NONHSAG015485
